Organism: Homo sapiens
Source: Harmonizome dataset GO Biological Process Annotations
Set type: biological process
Association: gene-biological process associations from curated gene annotations
Measurement: association by literature curation

Genes (20):
- NFKB1 (nuclear factor kappa B subunit 1)
- SNAI2 (snail family transcriptional repressor 2)
- INSIG1 (insulin induced gene 1)
- BMP2 (bone morphogenetic protein 2)
- REST (RE1 silencing transcription factor)
- APOE (apolipoprotein E)
- DKK3 (dickkopf Wnt signaling pathway inhibitor 3)
- BMP5 (bone morphogenetic protein 5)
- ATP1A1 (ATPase Na+/K+ transporting subunit alpha 1)
- SOD1 (superoxide dismutase 1)
- GFI1 (growth factor independent 1 transcriptional repressor)
- FGF19 (fibroblast growth factor 19)
- PDE8B (phosphodiesterase 8B)
- WNT4 (Wnt family member 4)
- CYP27B1 (cytochrome P450 family 27 subfamily B member 1)
- NR1H4 (nuclear receptor subfamily 1 group H member 4)
- SNAI1 (snail family transcriptional repressor 1)
- PROX1 (prospero homeobox 1)
- SCAP (SREBF chaperone)
- INSIG2 (insulin induced gene 2)

Gene set: negative regulation of steroid biosynthetic process
Any process that decreases the frequency, rate or extent of the chemical reactions and pathways resulting in the formation of steroids, compounds with a 1,2,cyclopentanoperhydrophenanthrene nucleus. (Gene Ontology, GO_0010894)
Link: http://amigo.geneontology.org/amigo/term/GO:0010894
